Organism: Arabidopsis thaliana
Source: miEAA, miRBase Seed family mature

microRNAs (1):
- ath-miR780.2

microRNA set: UCUUCGU
